protein N-linked glycosylation
Arabidopsis thaliana, Gene Ontology annotations

A protein glycosylation process in which a carbohydrate or carbohydrate derivative unit is added to a protein via the N4 atom of an asparagine residue.

Identifier: GO:0006487
Synonyms: protein amino acid N-linked glycosylation
Parent terms: is a glycoprotein biosynthetic process
Child terms with annotated genes: dolichol-linked oligosaccharide biosynthetic process (16); N-glycan processing (14)
Aspect: biological process
Evidence codes: IBA biological aspect of ancestor; IDA direct assay; IEA electronic annotation; IMP mutant phenotype; ISS sequence or structural similarity

Genes annotated directly (19):
- GMII (golgi alpha-mannosidase II): acts upstream of or within, IDA PMID:16460512 | involved in, IEA
- DGL1 (dolichyl-diphosphooligosaccharide-protein glycosyltransferase 48kDa subunit family protein): acts upstream of or within, IMP PMID:15860005 | involved in, IEA; IBA
- ALG10 (DIE2/ALG10 family): acts upstream of or within, IMP PMID:21707802 | involved in, IBA
- AT4G29735 (uncharacterized protein): involved in, IEA
- GCS1 (glucosidase 1): acts upstream of or within negative effect, IDA PMID:11230125; IDA PMID:11901167; IDA PMID:18503769 | involved in, IBA
- ALG12 (homolog of asparagine-linked glycosylation 12): acts upstream of or within, IMP PMID:20023196 | involved in, IBA
- CGL1 (alpha-1,3-mannosyl-glycoprotein beta-1,2-N-acetylglucosaminyltransferase): acts upstream of or within, IMP PMID:8278542
- AT1G16570 (UDP-Glycosyltransferase superfamily protein): acts upstream of or within, IMP PMID:25919390
- GFAT (putative glucosamine-fructose-6-phosphate aminotransferase): involved in, IMP PMID:30775776
- LEW3 (UDP-Glycosyltransferase superfamily protein): acts upstream of or within, IMP PMID:19732381
- FUT11 (fucosyltransferase 11): acts upstream of or within, IDA PMID:12770780
- AT3G45040 (phosphatidate cytidylyltransferase family protein): acts upstream of or within, IMP PMID:25919390
- AT2G01720 (Ribophorin I): acts upstream of or within, IMP PMID:29385647 | involved in, IBA
- AT1G76400 (Ribophorin I): acts upstream of or within, IMP PMID:29385647 | involved in, IBA
- AT2G44660 (ALG6, ALG8 glycosyltransferase family): involved in, ISS
- XYLT (beta-1,2-xylosyltransferase): acts upstream of or within, IDA PMID:10781814 | involved in, IBA
- ALG3 (asparagine-linked glycosylation 3): acts upstream of or within, IMP PMID:18567790
- AT1G61790 (Oligosaccharyltransferase complex/magnesium transporter family protein): acts upstream of or within, IMP PMID:23493405 | involved in, IBA
- AT2G16530 (3-oxo-5-alpha-steroid 4-dehydrogenase family protein): acts upstream of or within, IMP PMID:26628744

Genes annotated directly: involved in, IBA (12):
AT1G11560, AT1G24320, AT1G77350, AT2G05320, AT4G29870, AT5G28960, ATDAD1, DAD2, EBS1, EBS3, HAP6, PMM

Further genes annotated to more specific terms (23):
- AT1G72590 (3-oxo-5-alpha-steroid 4-dehydrogenase family protein)
- AT1G78800 (UDP-Glycosyltransferase superfamily protein)
- AT2G42390 (kinase C substrate, heavy chain-like protein)
- AT3G57220 (Glycosyl transferase family 4 protein)
- AT4G16710 (glycosyltransferase family protein 28)
- AT4G18230 (UDP-N-acetylglucosamine transferase subunit ALG14-like protein)
- AT4G32272 (Nucleotide/sugar transporter family protein)
- AT5G07630 (lipid transporter)
- AT5G38460 (ALG6, ALG8 glycosyltransferase family)
- DPMS1 (Nucleotide-diphospho-sugar transferases superfamily protein)
- DPMS2 (dolichol phosphate-mannose biosynthesis regulatory protein-like protein)
- DPMS3 (dolichol-phosphate mannosyltransferase-like protein)
- ENGase85A (Glycosyl hydrolase family 85)
- ENGase85B (Glycosyl hydrolase family 85)
- GPT (UDP-glcnac-adolichol phosphate glcnac-1-p-transferase)
- HEXO1 (beta-hexosaminidase 1)
- HEXO2 (beta-hexosaminidase 2)
- HEXO3 (beta-hexosaminidase 3)
- MNS1 (alpha-mannosidase 1)
- MNS2 (alpha-mannosidase 2)
- MNS3 (alpha-mannosidase 3)
- PSL4 (calmodulin-binding protein)
- RSW3 (Glycosyl hydrolases family 31 protein)
